Organism: Canis lupus familiaris
Source: Gene Ontology annotations
Aspect: biological process
Evidence codes: IEA electronic annotation

Genes annotated directly (1):
- ZFYVE19 (zinc finger FYVE-type containing 19): involved in, IEA

GO term: abscission
The controlled shedding of a body part.
Identifier: GO:0009838
Parent terms: is a developmental process; part of multicellular organism development
